Compound: zopiclone
Species: Homo sapiens
Database: DSigDB
Evidence: text mining of abstracts

Genes named with it (2):
- NONO (non-POU domain containing octamer binding): PMID 21382446, 24904334, 23552372, 23722242, 22812162, 23981345
- SLC6A3 (solute carrier family 6 member 3): PMID 19942638, 21382446, 24904334, 21447642, 20614851, 24399926
